# PID_LKB1_PATHWAY

Organism: Rattus norvegicus
Source: MSigDB C2, Enrichment Map gene sets
Note: members projected from human orthologs

Genes (43):
- Etv4 (ETS variant transcription factor 4)
- Ywhah (tyrosine 3-monooxygenase/tryptophan 5-monooxygenase activation protein, eta)
- Prkag1 (protein kinase AMP-activated non-catalytic subunit gamma 1)
- Stk11ip (serine/threonine kinase 11 interacting protein)
- Strada (STE20 related adaptor alpha)
- Ezr (ezrin)
- Ywhae (tyrosine 3-monooxygenase/tryptophan 5-monooxygenase activation protein, epsilon)
- Rptor (regulatory associated protein of MTOR, complex 1)
- Gsk3b (glycogen synthase kinase 3 beta)
- Cab39 (calcium binding protein 39)
- Smad4 (SMAD family member 4)
- Hsp90aa1 (heat shock protein 90 alpha family class A member 1)
- Sfn (stratifin)
- Brsk1 (BR serine/threonine kinase 1)
- Tsc1 (TSC complex subunit 1)
- Crtc2 (CREB regulated transcription coactivator 2)
- Tp53 (tumor protein p53)
- Mlst8 (MTOR associated protein MLST8)
- Stradb (STE20 related adaptor beta)
- Cdc37 (cell division cycle 37, HSP90 cochaperone)
- Ywhag (tyrosine 3-monooxygenase/tryptophan 5-monooxygenase activation protein, gamma)
- Prkaca (protein kinase cAMP-activated catalytic subunit alpha)
- Map2 (microtubule-associated protein 2)
- Esr1 (estrogen receptor 1)
- Sik1 (salt-inducible kinase 1)
- Myc (MYC proto-oncogene, bHLH transcription factor)
- Smarcd3 (SWI/SNF related BAF chromatin remodeling complex subunit D3)
- Ywhaz (tyrosine 3-monooxygenase/tryptophan 5-monooxygenase activation protein, zeta)
- Ywhab (tyrosine 3-monooxygenase/tryptophan 5-monooxygenase activation protein, beta)
- Prkab1 (protein kinase AMP-activated non-catalytic subunit beta 1)
- Creb1 (cAMP responsive element binding protein 1)
- Psen2 (presenilin 2)
- Mark4 (microtubule affinity regulating kinase 4)
- Mark2 (microtubule affinity regulating kinase 2)
- Brsk2 (BR serine/threonine kinase 2)
- Ctsd (cathepsin D)
- Stk26 (serine/threonine kinase 26)
- Tsc2 (TSC complex subunit 2)
- Stk11 (serine/threonine kinase 11)
- Prkaa1 (protein kinase AMP-activated catalytic subunit alpha 1)
- Prkaa2 (protein kinase AMP-activated catalytic subunit alpha 2)
- Mtor (mechanistic target of rapamycin kinase)
- Akt1s1 (AKT1 substrate 1)
